Organism: Homo sapiens
Source: Harmonizome dataset DisGeNET Gene-Disease Associations
Set type: disease
Association: gene-disease associations curated from genetic association studies
Measurement: genetic association by data aggregation from genome-wide association and other genetic association studies

Genes (35):
- ACTB (actin beta)
- ACTC1 (actin alpha cardiac muscle 1)
- COA6 (cytochrome c oxidase assembly factor 6)
- DMD (dystrophin)
- DTNA (dystrobrevin alpha)
- EMD (emerin)
- HCN4 (hyperpolarization activated cyclic nucleotide gated potassium channel 4)
- KCNQ1 (potassium voltage-gated channel subfamily Q member 1)
- LDB3 (LIM domain binding 3)
- LMNA (lamin A/C)
- MIB1 (MIB E3 ubiquitin protein ligase 1)
- MIB2 (MIB E3 ubiquitin protein ligase 2)
- MIPEP (mitochondrial intermediate peptidase)
- MYBPC3 (myosin binding protein C3)
- MYH7 (myosin heavy chain 7)
- MYH7B (myosin heavy chain 7B)
- NNT (nicotinamide nucleotide transhydrogenase)
- NONO (non-POU domain containing octamer binding)
- PKP2 (plakophilin 2)
- PLEKHM2 (pleckstrin homology and RUN domain containing M2)
- PRDM16 (PR/SET domain 16)
- RYR2 (ryanodine receptor 2)
- SCN5A (sodium voltage-gated channel alpha subunit 5)
- SDHA (succinate dehydrogenase complex flavoprotein subunit A)
- SDHAF1 (succinate dehydrogenase complex assembly factor 1)
- SDHD (succinate dehydrogenase complex subunit D)
- SKI (SKI proto-oncogene)
- SLC39A8 (solute carrier family 39 member 8)
- TAFAZZIN (tafazzin, phospholipid-lysophospholipid transacylase)
- TNNT2 (troponin T2, cardiac type)
- TPM1 (tropomyosin 1)
- TRIM8 (tripartite motif containing 8)
- TTN (titin)
- VCL (vinculin)
- YWHAE (tyrosine 3-monooxygenase/tryptophan 5-monooxygenase activation protein epsilon)

Gene list: Left Ventricular Noncompaction
Link: https://www.disgenet.org/browser/0/1/0/C1836118
